Partial agenesis of corpus callosum
Homo sapiens, Enrichr library Rare Diseases AutoRIF Gene Lists

Set type: genes associated with a disease
Resource: https://amp.pharm.mssm.edu/geneshot/

Genes (28):
- SPOCK1 (SPARC (osteonectin), cwcv and kazal like domains proteoglycan 1)
- GLI3 (GLI family zinc finger 3)
- MYD88 (MYD88 innate immune signal transduction adaptor)
- RAB3GAP1 (RAB3 GTPase activating protein catalytic subunit 1)
- PCDH8 (protocadherin 8)
- PQBP1 (polyglutamine binding protein 1)
- SRI (sorcin)
- TREX1 (three prime repair exonuclease 1)
- NUFIP1 (nuclear FMR1 interacting protein 1)
- ADAR (adenosine deaminase RNA specific)
- SPARC (secreted protein acidic and cysteine rich)
- C5 (complement C5)
- INPP4B (inositol polyphosphate-4-phosphatase type II B)
- AFG2A (AAA ATPase AFG2A)
- POLE (DNA polymerase epsilon, catalytic subunit)
- POR (cytochrome p450 oxidoreductase)
- PTER (phosphotriesterase related)
- TLR2 (toll like receptor 2)
- PAFAH1B1 (platelet activating factor acetylhydrolase 1b regulatory subunit 1)
- POMGNT1 (protein O-linked mannose N-acetylglucosaminyltransferase 1 (beta 1,2-))
- HTR2A (5-hydroxytryptamine receptor 2A)
- MARCO (macrophage receptor with collagenous structure)
- TLR4 (toll like receptor 4)
- SATB2 (SATB homeobox 2)
- SAMHD1 (SAM and HD domain containing deoxynucleoside triphosphate triphosphohydrolase 1)
- MECP2 (methyl-CpG binding protein 2)
- SIN3A (SIN3 transcription regulator family member A)
- PCDH17 (protocadherin 17)
